Organism: Macaca mulatta
Source: Gene Ontology annotations
Aspect: molecular function
Evidence codes: IBA biological aspect of ancestor; IEA electronic annotation; ISS sequence or structural similarity

Genes annotated directly (5):
- CHRD (chordin): enables, IBA; IEA
- ENG (endoglin): contributes to, IEA
- GREM1 (gremlin 1, DAN family BMP antagonist): enables, IBA; IEA; ISS
- SOSTDC1 (sclerostin domain containing 1): enables, IBA; IEA
- GREM2 (gremlin 2, DAN family BMP antagonist): enables, IBA; IEA

Genes annotated directly: enables, IBA (4):
- NBL1 (NBL1, DAN family BMP antagonist)
- SOST (sclerostin)
- CHRDL1 (chordin like 1)
- CHRDL2 (chordin like 2)

Genes annotated directly: enables, IEA (10):
- BMPR1A (bone morphogenetic protein receptor type 1A)
- BMPR1B (bone morphogenetic protein receptor type 1B)
- BMPR2 (bone morphogenetic protein receptor type 2)
- CER1 (cerberus 1, DAN family BMP antagonist)
- COMP (cartilage oligomeric matrix protein)
- GDF5 (growth differentiation factor 5)
- HJV (hemojuvelin BMP co-receptor)
- SCUBE3 (signal peptide, CUB domain and EGF like domain containing 3)
- TGFBR3 (transforming growth factor beta receptor 3)
- UCMA (upper zone of growth plate and cartilage matrix associated)

GO term: BMP binding
Binding to a member of the bone morphogenetic protein (BMP) family.
Identifier: GO:0036122
Synonyms: bone morphogenetic protein binding
Parent terms: is a cytokine binding
